Organism: Xenopus tropicalis
Source: Gene Ontology annotations
Aspect: biological process
Evidence codes: IBA biological aspect of ancestor; IEA electronic annotation

Genes annotated directly (3):
- creb1 (cAMP responsive element binding protein 1): involved in, IBA
- atf1 (activating transcription factor 1): involved in, IBA
- akap12 (A-kinase anchoring protein 12): acts upstream of or within, IEA

GO term: cAMP/PKA signal transduction
An intracellular signaling cassette that starts with production of cyclic AMP (cAMP) by adenylate cyclase (either transmembrane or soluble), which activates protein kinase A, and ends with activation of downstream effectors such as the transcription factor CREB that further transmit the signal within the cell.
Identifier: GO:0141156
Synonyms: cAMP/PKA signaling cassette
Parent terms: is a intracellular signaling cassette
